# PMC6938671 F1

Organism: Homo sapiens
Source: Enrichr library PFOCR Pathways 2023
Set type: genes read from a pathway figure of a published paper
Resource: https://pfocr.wikipathways.org/

Genes (15):
- BRCA2 (BRCA2 DNA repair associated)
- RAD51 (RAD51 recombinase)
- DNA2 (DNA replication helicase/nuclease 2)
- BLM (BLM RecQ like helicase)
- RAD52 (RAD52 DNA repair protein)
- EME1 (essential meiotic structure-specific endonuclease 1)
- SLX4 (SLX4 structure-specific endonuclease subunit)
- GEN1 (GEN1 structure-specific endonuclease)
- RMI2 (RecQ mediated genome instability 2)
- PNKP (polynucleotide kinase 3'-phosphatase)
- WRN (WRN RecQ like helicase)
- BRCA1 (BRCA1 DNA repair associated)
- LIG4 (DNA ligase 4)
- MUS81 (MUS81 structure-specific endonuclease subunit)
- XRCC4 (X-ray repair cross complementing 4)

Study: PMC6938671
